Organism: Mus musculus
Source: Alliance of Genome Resources disease annotations
Evidence codes: IEA electronic annotation

Associated genes (301):
- Mir196a-2: implicated via orthology, IEA based on MIR196A2 (Hsa)
- Mill1: marker via orthology, IEA based on MICA (Hsa)
- Ndc80: marker via orthology, IEA based on NDC80 (Hsa)
- Mir107: marker via orthology, IEA based on MIR107 (Hsa)
- Adam28: implicated via orthology, IEA based on ADAM28 (Hsa)
- Mir136: marker via orthology, IEA based on MIR136 (Hsa) | implicated via orthology, IEA based on MIR136 (Hsa)
- Egr1: marker via orthology, IEA based on EGR1 (Hsa)
- Sftpb (surfactant associated protein B): implicated via orthology, IEA based on SFTPB (Hsa)
- Cdkn1b: marker via orthology, IEA based on CDKN1B (Hsa)
- Cdk4 (cyclin dependent kinase 4): marker via orthology, IEA based on CDK4 (Hsa) | implicated via orthology, IEA based on CDK4 (Hsa)
- Tubb5: implicated via orthology, IEA based on TUB2 (Sce)
- Ubr5: marker via orthology, IEA based on UBR5 (Hsa)
- Mir484: marker via orthology, IEA based on MIR484 (Hsa) | implicated via orthology, IEA based on MIR484 (Hsa)
- Il1rn: implicated via orthology, IEA based on IL1RN (Hsa)
- Tesl1: implicated via orthology, IEA based on TES (Hsa)
- Tymp: implicated via orthology, IEA based on TYMP (Hsa)
- Gstp2 (glutathione S-transferase, pi 2): implicated via orthology, IEA based on GSTP1 (Hsa)
- Srsf1: marker via orthology, IEA based on SRSF1 (Hsa)
- Arid1a: implicated via orthology, IEA based on ARID1A (Hsa) | marker via orthology, IEA based on ARID1A (Hsa)
- Mir665: implicated via orthology, IEA based on MIR665 (Hsa) | marker via orthology, IEA based on MIR665 (Hsa)
- Norad: marker via orthology, IEA based on NORAD (Hsa)
- Tubb2a: implicated via orthology, IEA based on TUB2 (Sce)
- Amd2: implicated via orthology, IEA based on AMD1 (Hsa)
- Bbc3: marker via orthology, IEA based on BBC3 (Hsa)
- Jak2: implicated via orthology, IEA based on JAK2 (Hsa)
- Nat3: implicated via orthology, IEA based on NAT1 (Hsa)
- Cdkn2b: implicated via orthology, IEA based on CDKN2B (Hsa)
- Nat2: implicated via orthology, IEA based on NAT1 (Hsa)
- Kdm5a: marker via orthology, IEA based on KDM5A (Hsa)
- Foxl2: implicated via orthology, IEA based on FOXL2 (Hsa)
- Mier3: marker via orthology, IEA based on MIER3 (Hsa)
- Eif4ebp1: marker via orthology, IEA based on EIF4EBP1 (Hsa)
- Thbd: marker via orthology, IEA based on THBD (Hsa)
- Prkcb: implicated via orthology, IEA based on PRKCB (Hsa)
- Ddr2: marker via orthology, IEA based on DDR2 (Hsa)
- Fbxo11: implicated via orthology, IEA based on FBXO11 (Hsa)
- Srsf2: marker via orthology, IEA based on SRSF2 (Hsa)
- Il1a: implicated via orthology, IEA based on IL1A (Hsa)
- Ptges: marker via orthology, IEA based on PTGES (Hsa)
- Slc7a5: marker via orthology, IEA based on SLC7A5 (Hsa)
- Mir493 (microRNA 493): marker via orthology, IEA based on MIR493 (Hsa)
- Paox: implicated via orthology, IEA based on PAOX (Hsa)
- Msh3: implicated via orthology, IEA based on MSH3 (Hsa)
- Tdpoz4: marker via orthology, IEA based on SPOP (Hsa)
- Il7r: implicated via orthology, IEA based on IL7R (Hsa) | marker via orthology, IEA based on IL7R (Hsa)
- Mir29b-1: implicated via orthology, IEA based on MIR29B1 (Hsa)
- Hnrnpa1: marker via orthology, IEA based on HNRNPA1 (Hsa)
- Nat1: implicated via orthology, IEA based on NAT1 (Hsa)
- Serpinf1: marker via orthology, IEA based on SERPINF1 (Hsa)
- Map2k7: implicated via orthology, IEA based on MAP2K7 (Hsa)
- Sdha: implicated via orthology, IEA based on SDHA (Hsa)
- Ikzf3: marker via orthology, IEA based on IKZF3 (Hsa)
- H19: marker via orthology, IEA based on H19 (Hsa)
- Il7: marker via orthology, IEA based on IL7 (Hsa)
- Sox4: marker via orthology, IEA based on SOX4 (Hsa)
- Il1b: implicated via orthology, IEA based on IL1B (Hsa)
- Itgb3 (integrin beta 3): marker via orthology, IEA based on ITGB3 (Hsa)
- Msh2: implicated via orthology, IEA based on MSH2 (Hsa)
- Prnp (prion protein): marker via orthology, IEA based on PRNP (Hsa)
- Gnaq: marker via orthology, IEA based on GNAQ (Hsa)
- Fat1: implicated via orthology, IEA based on FAT1 (Hsa)
- Plcg1 (phospholipase C, gamma 1): implicated via orthology, IEA based on PLCG1 (Hsa)
- Tdpoz1: marker via orthology, IEA based on SPOP (Hsa)
- Diablo (diablo, IAP-binding mitochondrial protein): marker via orthology, IEA based on DIABLO (Hsa)
- Kdr: marker via orthology, IEA based on KDR (Hsa) | implicated via orthology, IEA based on KDR (Hsa)
- Cux1: marker via orthology, IEA based on CUX1 (Hsa)
- Ager: marker via orthology, IEA based on AGER (Hsa)
- Tubb6: implicated via orthology, IEA based on TUB2 (Sce)
- Tdpoz3: marker via orthology, IEA based on SPOP (Hsa)
- Ezh2: marker via orthology, IEA based on EZH2 (Hsa)
- Mill2: marker via orthology, IEA based on MICA (Hsa)
- Trp53: marker via orthology, IEA based on TP53 (Hsa)
- Cdk6: marker via orthology, IEA based on CDK6 (Hsa)
- Tlr9: marker via orthology, IEA based on TLR9 (Hsa)
- Jmjd6: implicated via orthology, IEA based on JMJD6 (Hsa)
- Cbl (Cbl proto-oncogene): implicated via orthology, IEA based on CBL (Hsa)
- Mmp9: marker via orthology, IEA based on MMP9 (Hsa)
- Rrm1: marker via orthology, IEA based on RRM1 (Hsa)
- Casp7: implicated via orthology, IEA based on CASP7 (Hsa)
- Bcl11a: marker via orthology, IEA based on BCL11A (Hsa)
- Frzb: implicated via orthology, IEA based on FRZB (Hsa)
- Cyp24a1: implicated via orthology, IEA based on CYP24A1 (Hsa) | marker via orthology, IEA based on CYP24A1 (Hsa)
- Jak1: implicated via orthology, IEA based on JAK1 (Hsa)
- Iqsec1 (IQ motif and Sec7 domain 1): marker via orthology, IEA based on IQSEC1 (Hsa)
- Tubb3: implicated via orthology, IEA based on TUB2 (Sce)
- Ttr: marker via orthology, IEA based on TTR (Hsa)
- Rassf5 (Ras association (RalGDS/AF-6) domain family member 5): marker via orthology, IEA based on RASSF5 (Hsa)
- Brd7: marker via orthology, IEA based on BRD7 (Hsa)
- Myd88 (myeloid differentiation primary response gene 88): marker via orthology, IEA based on MYD88 (Hsa) | implicated via orthology, IEA based on MYD88 (Hsa)
- Kmt2c: implicated via orthology, IEA based on KMT2C (Hsa)
- Apaf1: marker via orthology, IEA based on APAF1 (Hsa)
- Mif: marker via orthology, IEA based on MIF (Hsa)
- Tes: implicated via orthology, IEA based on TES (Hsa)
- Met (met proto-oncogene, receptor tyrosine kinase): marker via orthology, IEA based on MET (Hsa)
- Pten: implicated via orthology, IEA based on PTEN (Hsa)
- Scgb3a2: marker via orthology, IEA based on SCGB3A2 (Hsa)
- Grp: marker via orthology, IEA based on GRP (Hsa)
- Atm: marker via orthology, IEA based on ATM (Hsa) | implicated via orthology, IEA based on ATM (Hsa)
- Arpc5: marker via orthology, IEA based on ARPC5 (Hsa)
- Idh2: implicated via orthology, IEA based on IDH2 (Hsa)
- Ercc1 (excision repair cross-complementing rodent repair deficiency, complementation group 1): marker via orthology, IEA based on ERCC1 (Hsa)
- Akt3 (Akt serine/threonine kinase 3): marker via orthology, IEA based on AKT3 (Hsa)
- Map2k4: implicated via orthology, IEA based on MAP2K4 (Hsa)
- Pbrm1: implicated via orthology, IEA based on PBRM1 (Hsa)
- Rad52: implicated via orthology, IEA based on RAD52 (Hsa)
- Ikzf2: marker via orthology, IEA based on IKZF2 (Hsa)
- Cblb: implicated via orthology, IEA based on CBLB (Hsa)
- Spp1: implicated via orthology, IEA based on SPP1 (Hsa)
- Ltf: implicated via orthology, IEA based on LTF (Hsa)
- Tubb1 (tubulin, beta 1 class VI): implicated via orthology, IEA based on TUB2 (Sce)
- Stat5b: marker via orthology, IEA based on STAT5B (Hsa)
- Ca12: implicated via orthology, IEA based on CA12 (Hsa)
- Rad21: implicated via orthology, IEA based on RAD21 (Hsa)
- Kdm3b: marker via orthology, IEA based on KDM3B (Hsa)
- Ephx1: marker via orthology, IEA based on EPHX1 (Hsa)
- Lrp1b: implicated via orthology, IEA based on LRP1B (Hsa)
- Stim1 (stromal interaction molecule 1): marker via orthology, IEA based on STIM1 (Hsa)
- Msh5: implicated via orthology, IEA based on MSH5 (Hsa)
- Nr3c1 (nuclear receptor subfamily 3, group C, member 1): marker via orthology, IEA based on NR3C1 (Hsa)
- Plau: implicated via orthology, IEA based on PLAU (Hsa)
- Hdac3: implicated via orthology, IEA based on HDAC3 (Hsa)
- Tk1 (thymidine kinase 1): marker via orthology, IEA based on TK1 (Hsa)
- Gpx1: marker via orthology, IEA based on GPX1 (Hsa) | implicated via orthology, IEA based on GPX1 (Hsa)
- Eef2: marker via orthology, IEA based on EEF2 (Hsa)
- Spink1: marker via orthology, IEA based on SPINK1 (Hsa)
- Rassf1: implicated via orthology, IEA based on RASSF1 (Hsa)
- Lep: marker via orthology, IEA based on LEP (Hsa)
- Tdpoz2: marker via orthology, IEA based on SPOP (Hsa)
- Ercc6: implicated via orthology, IEA based on ERCC6 (Hsa)
- Egfr: implicated via orthology, IEA based on EGFR (Hsa) | marker via orthology, IEA based on EGFR (Hsa)
- Ccnd1: implicated via orthology, IEA based on CCND1 (Hsa) | marker via orthology, IEA based on CCND1 (Hsa)
- Prdm14: implicated via orthology, IEA based on PRDM14 (Hsa) | marker via orthology, IEA based on PRDM14 (Hsa)
- Pole: implicated via orthology, IEA based on POLE (Hsa)
- Rora: implicated via orthology, IEA based on RORA (Hsa)
- Map3k1: implicated via orthology, IEA based on MAP3K1 (Hsa)
- Casp6: marker via orthology, IEA based on CASP6 (Hsa)
- Ada: marker via orthology, IEA based on ADA (Hsa)
- Mir497: marker via orthology, IEA based on MIR497 (Hsa)
- Mir146: marker via orthology, IEA based on MIR146A (Hsa)
- Mir31: marker via orthology, IEA based on MIR31 (Hsa)
- Tent5a: implicated via orthology, IEA based on TENT5A (Hsa)
- Ercc3: implicated via orthology, IEA based on ERCC3 (Hsa)
- Tdpoz6: marker via orthology, IEA based on SPOP (Hsa)
- Egf: marker via orthology, IEA based on EGF (Hsa)
- Slc3a2: implicated via orthology, IEA based on SLC3A2 (Hsa) | marker via orthology, IEA based on SLC3A2 (Hsa)
- Prkaa1: marker via orthology, IEA based on PRKAA1 (Hsa)
- Cda: implicated via orthology, IEA based on CDA (Hsa)
- Mir671: marker via orthology, IEA based on MIR671 (Hsa)
- Nsd2 (nuclear receptor binding SET domain protein 2): implicated via orthology, IEA based on NSD2 (Hsa)
- Fgf9: marker via orthology, IEA based on FGF9 (Hsa)
- Slc67a1: marker via orthology, IEA based on SLC67A1 (Hsa)
- Hs3st2: implicated via orthology, IEA based on HS3ST2 (Hsa)
- Ercc5: implicated via orthology, IEA based on ERCC5 (Hsa)
- Bax (BCL2-associated X protein): marker via orthology, IEA based on BAX (Hsa)
- Arid1b (AT-rich interaction domain 1B): implicated via orthology, IEA based on ARID1B (Hsa)
- Mir223: marker via orthology, IEA based on MIR223 (Hsa) | implicated via orthology, IEA based on MIR223 (Hsa)
- Birc3: marker via orthology, IEA based on BIRC3 (Hsa)
- Esr1: implicated via orthology, IEA based on ESR1 (Hsa)
- Foxa1: marker via orthology, IEA based on FOXA1 (Hsa)
- Kat2a: marker via orthology, IEA based on KAT2A (Hsa)
- Foxa2: marker via orthology, IEA based on FOXA2 (Hsa)
- Bad: implicated via orthology, IEA based on BAD (Hsa)
- Nrp1: implicated via orthology, IEA based on NRP1 (Hsa)
- Mmp7: marker via orthology, IEA based on MMP7 (Hsa)
- Itga9: marker via orthology, IEA based on ITGA9 (Hsa)
- Casp9: marker via orthology, IEA based on CASP9 (Hsa)
- Ccnd2: marker via orthology, IEA based on CCND2 (Hsa)
- Mcl1: implicated via orthology, IEA based on MCL1 (Hsa) | marker via orthology, IEA based on MCL1 (Hsa)
- Xpo5: implicated via orthology, IEA based on XPO5 (Hsa)
- Bcorl1: marker via orthology, IEA based on BCORL1 (Hsa)
- Tubb2b: implicated via orthology, IEA based on TUB2 (Sce)
- Snhg20: implicated via orthology, IEA based on SNHG20 (Hsa)
- Vdr: implicated via orthology, IEA based on VDR (Hsa)
- Chrnb4 (cholinergic receptor, nicotinic, beta polypeptide 4): implicated via orthology, IEA based on CHRNB4 (Hsa)
- Abcb1b: implicated via orthology, IEA based on ABCB1 (Hsa)
- Hspa1b (heat shock protein family A (Hsp70) member 1B): implicated via orthology, IEA based on HSPA1B (Hsa)
- Spopfm2: marker via orthology, IEA based on SPOP (Hsa)
- Kmt2d: implicated via orthology, IEA based on KMT2D (Hsa)
- Fh1: implicated via orthology, IEA based on FH (Hsa)
- Nf2: marker via orthology, IEA based on NF2 (Hsa)
- Runx1 (runt related transcription factor 1): marker via orthology, IEA based on RUNX1 (Hsa)
- Clptm1l: implicated via orthology, IEA based on CLPTM1L (Hsa)
- Ackr1 (atypical chemokine receptor 1): marker via orthology, IEA based on ACKR1 (Hsa)
- Chrna5: implicated via orthology, IEA based on CHRNA5 (Hsa)
- Robo1: marker via orthology, IEA based on Robo1 (Rno)
- Dnmt1: implicated via orthology, IEA based on DNMT1 (Hsa)
- Runx2: implicated via orthology, IEA based on RUNX2 (Hsa)
- Ca9: implicated via orthology, IEA based on CA9 (Hsa)
- Xpo1: implicated via orthology, IEA based on XPO1 (Hsa)
- Itgb1: marker via orthology, IEA based on ITGB1 (Hsa)
- Mir154: implicated via orthology, IEA based on MIR154 (Hsa)
- Irf1: implicated via orthology, IEA based on IRF1 (Hsa)
- Lamc2: marker via orthology, IEA based on LAMC2 (Hsa)
- Ehf: implicated via orthology, IEA based on EHF (Hsa)
- Ncaph: marker via orthology, IEA based on NCAPH (Hsa)
- Sftpd: implicated via orthology, IEA based on SFTPD (Hsa)
- Csf1r: implicated via orthology, IEA based on CSF1R (Hsa) | marker via orthology, IEA based on CSF1R (Hsa)
- Dab2ip: marker via orthology, IEA based on DAB2IP (Hsa)
- Mir377: marker via orthology, IEA based on MIR377 (Hsa)
- Rarb: implicated via orthology, IEA based on RARB (Hsa)
- Trp73: implicated via orthology, IEA based on TP73 (Hsa)
- Tubb4a (tubulin, beta 4A class IVA): implicated via orthology, IEA based on TUB2 (Sce)
- Rela: implicated via orthology, IEA based on RELA (Hsa)
- Kdm6a: implicated via orthology, IEA based on KDM6A (Hsa)
- Cdkn1a (cyclin dependent kinase inhibitor 1A): marker via orthology, IEA based on CDKN1A (Hsa)
- Ptprb: marker via orthology, IEA based on PTPRB (Hsa) | implicated via orthology, IEA based on PTPRB (Hsa)
- Gstp1: implicated via orthology, IEA based on GSTP1 (Hsa)
- Ugt1a1: implicated via orthology, IEA based on UGT1A1 (Hsa)
- Sox30: marker via orthology, IEA based on SOX30 (Hsa)
- Il18: marker via orthology, IEA based on IL18 (Hsa)
- Sdhc: implicated via orthology, IEA based on SDHC (Hsa)
- Tdpoz9: marker via orthology, IEA based on SPOP (Hsa)
- Nqo1: implicated via orthology, IEA based on NQO1 (Hsa)
- Zfhx3: marker via orthology, IEA based on ZFHX3 (Hsa)
- Fosl2: marker via orthology, IEA based on FOSL2 (Hsa)
- Acvr1b: implicated via orthology, IEA based on ACVR1B (Hsa)
- Stat3: marker via orthology, IEA based on STAT3 (Hsa)
- Tubb4b: implicated via orthology, IEA based on TUB2 (Sce)
- Cdh13: implicated via orthology, IEA based on CDH13 (Hsa)
- Lta: marker via orthology, IEA based on LTA (Hsa)
- Amd1: implicated via orthology, IEA based on AMD1 (Hsa)
- Sirt1: marker via orthology, IEA based on SIRT1 (Hsa)
- Prex2 (phosphatidylinositol-3,4,5-trisphosphate-dependent Rac exchange factor 2): marker via orthology, IEA based on PREX2 (Hsa)
- Epas1: implicated via orthology, IEA based on EPAS1 (Hsa)
- Top2a: marker via orthology, IEA based on TOP2A (Hsa) | implicated via orthology, IEA based on TOP2A (Hsa)
- Abl1: marker via orthology, IEA based on ABL1 (Hsa)
- Ireb2: marker via orthology, IEA based on IREB2 (Hsa)
- Tdpoz5: marker via orthology, IEA based on SPOP (Hsa)
- Ncoa2 (nuclear receptor coactivator 2): implicated via orthology, IEA based on NCOA2 (Hsa)
- Rxrg: implicated via orthology, IEA based on RXRG (Hsa)
- Timp3: marker via orthology, IEA based on TIMP3 (Hsa)
- Manf: implicated via orthology, IEA based on MANF (Hsa)
- Rrm2: marker via orthology, IEA based on RRM2 (Hsa)
- Nfkb1: implicated via orthology, IEA based on NFKB1 (Hsa) | marker via orthology, IEA based on NFKB1 (Hsa)
- E2f3: implicated via orthology, IEA based on E2F3 (Hsa)
- Fhit: marker via orthology, IEA based on FHIT (Hsa)
- Cmpk1: implicated via orthology, IEA based on CMPK1 (Hsa)
- Casp3: implicated via orthology, IEA based on CASP3 (Hsa)
- Calr: marker via orthology, IEA based on CALR (Hsa)
- Gc: implicated via orthology, IEA based on GC (Hsa)
- Junb: marker via orthology, IEA based on JUNB (Hsa)
- Mir222: marker via orthology, IEA based on MIR222 (Hsa)
- Alb (albumin): marker via orthology, IEA based on ALB (Hsa)
- Abcb1a: implicated via orthology, IEA based on ABCB1 (Hsa)
- Chrna3: implicated via orthology, IEA based on CHRNA3 (Hsa)
- L1cam: marker via orthology, IEA based on L1CAM (Hsa)
- Axin1: marker via orthology, IEA based on AXIN1 (Hsa)
- Akt1: marker via orthology, IEA based on AKT1 (Hsa)
- Pecam1: marker via orthology, IEA based on PECAM1 (Hsa)
- Htra1: marker via orthology, IEA based on HTRA1 (Hsa)
- Pdpk1 (3-phosphoinositide dependent protein kinase 1): marker via orthology, IEA based on PDPK1 (Hsa)
- Mir381: implicated via orthology, IEA based on MIR381 (Hsa)
- Fgfr4: marker via orthology, IEA based on FGFR4 (Hsa) | implicated via orthology, IEA based on FGFR4 (Hsa)
- Cxcr4: marker via orthology, IEA based on CXCR4 (Hsa)
- Irs4: marker via orthology, IEA based on IRS4 (Hsa)
- Fgfr1: implicated via orthology, IEA based on FGFR1 (Hsa)
- Cttn: marker via orthology, IEA based on CTTN (Hsa)
- Wrap53: implicated via orthology, IEA based on WRAP53 (Hsa)
- Hif1a (hypoxia inducible factor 1, alpha subunit): implicated via orthology, IEA based on HIF1A (Hsa)
- Ercc2: implicated via orthology, IEA based on ERCC2 (Hsa)
- E2f1 (E2F transcription factor 1): marker via orthology, IEA based on E2F1 (Hsa) | implicated via orthology, IEA based on E2F1 (Hsa)
- Lamb3: marker via orthology, IEA based on LAMB3 (Hsa)
- Fap: marker via orthology, IEA based on FAP (Hsa)
- Mki67: marker via orthology, IEA based on MKI67 (Hsa)
- Erbb3: marker via orthology, IEA based on ERBB3 (Hsa) | implicated via orthology, IEA based on ERBB3 (Hsa)
- Spop: marker via orthology, IEA based on SPOP (Hsa)
- Ctdspl: marker via orthology, IEA based on CTDSPL (Hsa)
- Bambi: marker via orthology, IEA based on BAMBI (Hsa)
- Icam1: marker via orthology, IEA based on ICAM1 (Hsa)
- Smarca4: implicated via orthology, IEA based on SMARCA4 (Hsa)
- Smad3: marker via orthology, IEA based on SMAD3 (Hsa)
- Gstp3: implicated via orthology, IEA based on GSTP1 (Hsa)
- Tet2: implicated via orthology, IEA based on TET2 (Hsa)
- Runx3: implicated via orthology, IEA based on RUNX3 (Hsa)
- Map3k8: marker via orthology, IEA based on MAP3K8 (Hsa)
- Socs1 (suppressor of cytokine signaling 1): marker via orthology, IEA based on SOCS1 (Hsa)
- Mir193a: marker via orthology, IEA based on MIR193A (Hsa) | implicated via orthology, IEA based on MIR193A (Hsa)
- Abcc2: implicated via orthology, IEA based on ABCC2 (Hsa)
- Spopfm3: marker via orthology, IEA based on SPOP (Hsa)
- Foxp1: marker via orthology, IEA based on FOXP1 (Hsa)
- Tdpoz8: marker via orthology, IEA based on SPOP (Hsa)
- Brca1: marker via orthology, IEA based on BRCA1 (Hsa) | implicated via orthology, IEA based on BRCA1 (Hsa)
- Bag6: implicated via orthology, IEA based on BAG6 (Hsa)
- Chi3l1: marker via orthology, IEA based on CHI3L1 (Hsa)
- Mmp2: marker via orthology, IEA based on MMP2 (Hsa)
- Vegfa: marker via orthology, IEA based on VEGFA (Hsa)
- Birc2 (baculoviral IAP repeat-containing 2): marker via orthology, IEA based on BIRC2 (Hsa)
- Tnf: implicated via orthology, IEA based on TNF (Hsa)
- Tert: implicated via orthology, IEA based on TERT (Hsa)
- Nuf2: marker via orthology, IEA based on NUF2 (Hsa)
- Nf1: marker via orthology, IEA based on NF1 (Hsa)
- Tnfrsf1a: implicated via orthology, IEA based on TNFRSF1A (Hsa) | marker via orthology, IEA based on TNFRSF1A (Hsa)
- Ptgs2: implicated via orthology, IEA based on PTGS2 (Hsa)
- Cycs: marker via orthology, IEA based on CYCS (Hsa) | implicated via orthology, IEA based on CYCS (Hsa)
- Xrcc1: implicated via orthology, IEA based on XRCC1 (Hsa)
- Hnrnpa2b1: marker via orthology, IEA based on HNRNPA2B1 (Hsa)
- Ddr1: implicated via orthology, IEA based on DDR1 (Hsa)
- Kdm2a: marker via orthology, IEA based on KDM2A (Hsa) | implicated via orthology, IEA based on KDM2A (Hsa)
- Mlh1: marker via orthology, IEA based on MLH1 (Hsa)
- Tab2: marker via orthology, IEA based on TAB2 (Hsa)
- Ccne1: marker via orthology, IEA based on CCNE1 (Hsa)

Further genes annotated to more specific terms (109):
Abce1, Akr1a1, Alx4, Ampd1, Anapc2, Apoc3, Atrx, Axin2, Azgp1, Bhlhe41, Bsg, Btk, Cadm1, Cbx5, Cbx7, Cd44, Cdc73, Cdh1, Chd4, Col10a1, Col6a5, Ctnnb1, Cyp1b1, Daxx, Dnmt3b,
Dpt, Dusp26, Dusp6, Eef2k, Ehmt2, Emsy, Emx2, Erbb2, Erbb4, Ergic3, Esco2, Fas, Fes, Fubp1, Fut2, Fut2b, Fut8, Gjb2, Gpx3, Gsdma, Gsdma2, Gsdma3, Gsdmc, Gsdmc2, Gsdmc3,
Gsdmc4, Gsdmd, Gsdme, Hoxb7, Hsp90b1, Idh1, Igf2r, Ikzf1, Il1r2, Itgad, Jun, Kras, Lect2, Map2k1, Map4k4, Mir127, Mir193b, Mir20a, Mir210, Mir432, Mir9-3, Muc1, Muc4, Myc, Nell2,
Pdcd1, Pik3r1, Plod2, Pou6f1, Pramel13, Prdm1, Ptch1, Ptger2, Ptk2, Ptpn13, Ptprj, Rbm10, Sdc1, Serpina3a, Serpina3b, Serpina3c, Serpina3f, Serpina3g, Serpina3i, Serpina3j, Serpina3k, Serpina3m, Serpina3n, Setd2, Slc1a5,
Snrpb, Snrpe, Src, Sult1a1, Syt13, Tns1, Traf4, Xpc, Zpbp2

Disease: lung non-small cell carcinoma
A lung carcinoma that is characterized as any type of epithelial lung cancer other than small cell lung carcinoma.
Identifier: DOID:3908
Synonyms: non-small cell lung cancer; nonsmall cell lung cancer; non-small-cell lung carcinomas; NSCLC
Parent terms: is a bronchus carcinoma; is a lung carcinoma
Child terms with annotated genes: lung non-squamous non-small cell carcinoma (1); lung squamous cell carcinoma (59); lung adenocarcinoma (179); lung large cell carcinoma (5)
